Organism: Homo sapiens
Source: Probes & Drugs

Targets (17):
- GABRA1 (gamma-aminobutyric acid type A receptor subunit alpha1): positive allosteric modulator
- GABRA2 (gamma-aminobutyric acid type A receptor subunit alpha2): positive allosteric modulator
- GABRA3 (gamma-aminobutyric acid type A receptor subunit alpha3): positive allosteric modulator
- GABRA4 (gamma-aminobutyric acid type A receptor subunit alpha4): positive allosteric modulator
- GABRA5 (gamma-aminobutyric acid type A receptor subunit alpha5): positive allosteric modulator
- GABRA6 (gamma-aminobutyric acid type A receptor subunit alpha6): positive allosteric modulator
- GABRB1 (gamma-aminobutyric acid type A receptor subunit beta1): positive allosteric modulator
- GABRB2 (gamma-aminobutyric acid type A receptor subunit beta2): positive allosteric modulator
- GABRB3 (gamma-aminobutyric acid type A receptor subunit beta3): positive allosteric modulator
- GABRD (gamma-aminobutyric acid type A receptor subunit delta): positive allosteric modulator
- GABRE (gamma-aminobutyric acid type A receptor subunit epsilon): positive allosteric modulator
- GABRG1 (gamma-aminobutyric acid type A receptor subunit gamma1): positive allosteric modulator
- GABRG2 (gamma-aminobutyric acid type A receptor subunit gamma2): positive allosteric modulator
- GABRG3 (gamma-aminobutyric acid type A receptor subunit gamma3): positive allosteric modulator
- GABRP (gamma-aminobutyric acid type A receptor subunit pi): positive allosteric modulator
- GABRQ (gamma-aminobutyric acid type A receptor subunit theta): positive allosteric modulator
- PTAFR (platelet activating factor receptor): biochemical pActivity 6.52

Compound: BROTIZOLAM
